mitotic spindle elongation
Saccharomyces cerevisiae S288C, Gene Ontology annotations

The cell cycle process in which the distance is lengthened between poles of the mitotic spindle. Mitotic spindle elongation begins during mitotic prophase and ends during mitotic anaphase B.

Identifier: GO:0000022
Synonyms: spindle elongation during mitosis
Parent terms: is a spindle elongation; is a mitotic cell cycle process; part of mitotic sister chromatid segregation; part of mitotic spindle organization
Child terms with annotated genes: mitotic spindle midzone assembly (3); mitotic spindle formation (spindle phase one) (4); mitotic spindle elongation (spindle phase three) (1)
Aspect: biological process
Evidence codes: IBA biological aspect of ancestor; IGI genetic interaction; IMP mutant phenotype

Genes annotated directly (12):
- UBC9 (E2 SUMO-conjugating protein UBC9): involved in, IMP PMID:7800043
- ASE1 (Ase1p): involved in, IMP PMID:12591913; IGI with BIK1 PMID:7559759; IMP PMID:7559759
- SPC110 (Spc110p): involved in, IMP PMID:23468650
- CBF2 (Cbf2p): involved in, IMP PMID:16381814
- CIN8 (kinesin motor protein CIN8): involved in, IMP PMID:23851487; IMP PMID:9813090
- TUB2 (beta-tubulin): involved in, IMP PMID:12181356
- BIR1 (survivin): involved in, IMP PMID:16381814
- YHS7 (mRNP network protein YHS7): involved in, IMP PMID:18194531
- KIP1 (Kip1p): involved in, IMP PMID:9813090
- SHE1 (She1p): involved in, IMP PMID:18194531
- BIK1 (Bik1p): involved in, IGI with ASE1 PMID:7559759
- TVP38 (Tvp38p): involved in, IMP PMID:18194531; IBA

Further genes annotated to more specific terms (3):
- KAR3 (Kar3p)
- CIK1 (Cik1p)
- NUD1 (Nud1p)
